Urban cutaneous leishmaniasis
Homo sapiens, DisGeNET, all sources

UMLS: C0086541
Class: Disease or Syndrome

Score 0.3 or more (8):
IFNG, IL1B, IL10, TNF, IL4, CXCL8, MMP2, CCL2

Score below 0.1, mostly text-mined (5):
- AQP1 (aquaporin 1 (Colton blood group))
- CD1A (CD1a molecule)
- GCLC (glutamate-cysteine ligase catalytic subunit)
- GCLM (glutamate-cysteine ligase modifier subunit)
- HSPA4 (heat shock protein family A (Hsp70) member 4)
